Organism: Xenopus laevis
Source: Gene Ontology annotations
Aspect: biological process
Evidence codes: IEA electronic annotation

Genes annotated directly (1):
- prf1.L (perforin 1 L homeolog): acts upstream of or within, IEA

GO term: leukocyte mediated cytotoxicity
The directed killing of a target cell by a leukocyte.
Identifier: GO:0001909
Synonyms: immune cell mediated cell death; immune cell mediated cell killing; immune cell mediated cytotoxicity; leucocyte mediated cytotoxicity
Parent terms: is a cell killing; is a leukocyte mediated immunity
